Gene list: steroid hydroxylase activity (GO:0008395)
Species: Caenorhabditis elegans
Database: WormEnrichr library GO Molecular Function 2018
Set type: genes annotated to a Gene Ontology molecular function

Genes (39):
- cyp-23A1 (CYtochrome P450 family)
- cyp-33A1 (CYtochrome P450 family)
- cyp-33B1 (CYtochrome P450 family)
- cyp-33C1 (CYtochrome P450 family)
- cyp-33C11 (CYtochrome P450 family)
- cyp-33C12 (CYtochrome P450 family)
- cyp-33C2 (CYtochrome P450 family)
- cyp-33C3 (CYtochrome P450 family)
- cyp-33C4 (CYtochrome P450 family)
- cyp-33C6 (CYtochrome P450 family)
- cyp-33C7 (CYtochrome P450 family)
- cyp-33C8 (CYtochrome P450 family)
- cyp-33C9 (CYtochrome P450 family)
- cyp-33D1 (CYtochrome P450 family)
- cyp-33D3 (CYtochrome P450 family)
- cyp-33E1 (CYtochrome P450 family)
- cyp-33E2 (CYtochrome P450 family)
- cyp-33E3 (CYtochrome P450 family)
- cyp-34A1 (CYtochrome P450 family)
- cyp-34A10 (CYtochrome P450 family)
- cyp-34A2 (CYtochrome P450 family)
- cyp-34A5 (CYtochrome P450 family)
- cyp-34A6 (CYtochrome P450 family)
- cyp-34A7 (CYtochrome P450 family)
- cyp-34A8 (CYtochrome P450 family)
- cyp-34A9 (CYtochrome P450 family)
- cyp-35A1 (CYtochrome P450 family)
- cyp-35A2 (CYtochrome P450 family)
- cyp-35A3 (CYtochrome P450 family)
- cyp-35A4 (CYtochrome P450 family)
- cyp-35A5 (CYtochrome P450 family)
- cyp-35B1 (CYtochrome P450 family)
- cyp-35B2 (CYtochrome P450 family)
- cyp-35B3 (CYtochrome P450 family)
- cyp-35C1 (CYtochrome P450 family)
- cyp-35D1 (putative cytochrome P450 cyp-35D1)
- cyp-36A1 (putative cytochrome P450 CYP36A1)
- dach-1 (CYtochrome P450 family)
- daf-9 (3-ketosteroid oxygenase;Cytochrome P450)
